PRRT3
Homo sapiens, miEAA, NPInter mature

microRNAs (17):
hsa-miR-4304, hsa-miR-19a-3p, hsa-miR-939-5p, hsa-miR-330-3p, hsa-miR-539-5p, hsa-miR-3150a-3p, hsa-miR-548p, hsa-miR-3121-3p, hsa-miR-195-3p, hsa-miR-10a-3p, hsa-miR-10b-3p, hsa-miR-19b-1-5p, hsa-miR-22-3p, hsa-miR-26b-3p, hsa-miR-4300, hsa-miR-16-2-3p, hsa-miR-920
